Organism: Rattus norvegicus
Source: miEAA, GO Annotations indirect mature

microRNAs (1):
- rno-miR-141-3p

microRNA set: lyase activity (GO:0016829)
